Organism: Canis lupus familiaris
Source: Gene Ontology annotations
Aspect: biological process
Evidence codes: IBA biological aspect of ancestor; IEA electronic annotation

Genes annotated directly (4):
- MALSU1: involved in, IBA; IEA
- NSUN2 (NOP2/Sun RNA methyltransferase 2): involved in, IBA
- DDX28 (DEAD-box helicase 28): involved in, IBA; IEA
- MTG1 (mitochondrial ribosome associated GTPase 1): involved in, IBA; IEA

Genes annotated directly: involved in, IEA (7):
- DHX30 (DExH-box helicase 30)
- FASTKD2 (FAST kinase domains 2)
- GTPBP10 (GTP binding protein 10)
- GTPBP6 (GTP binding protein 6)
- MRM2 (mitochondrial rRNA methyltransferase 2)
- MRM3 (mitochondrial rRNA methyltransferase 3)
- MTG2 (mitochondrial ribosome associated GTPase 2)

GO term: mitochondrial large ribosomal subunit assembly
The aggregation, arrangement and bonding together of a set of components to form a mitochondrial large ribosomal subunit.
Identifier: GO:1902775
Synonyms: mitochondrial large ribosomal subunit formation
Parent terms: is a ribosomal large subunit assembly; part of mitochondrial ribosome assembly
